Organism: Homo sapiens
Source: DisGeNET, all sources
Class: Disease or Syndrome

Score below 0.1, mostly text-mined (9):
ACTN4, AGTR1, AGTR2, ALB, CDKN2A, MYH9, APOL1, IGAN1, H3P10

Disease: Segmental glomerulosclerosis
UMLS: C0333497
